MAPK3 (mitogen-activated protein kinase 3)
Homo sapiens, KEA3, HIPPIE library

Content: binding partners from HIPPIE

Interacting proteins (344):
MAGED1, GNAI2, PTPN11, STK11, BCL3, MAP2K1, LIPE, PRKACA, SCAND1, DAPK1, PRKCQ, PFKFB1, ZC3HC1, LMNB2, LTN1, ULK2, TRIM54, CUEDC2, NCKIPSD, PPARA, ERBB2, PAK2, ADAM15, DUS1L, SHC2,
IFI16, MAPK13, C1QBP, TNFSF11, PEA15, KRT8, NUP58, WDR83, RELA, SINHCAF, CDC23, MBP, PEDS1, PLCB1, CSTF1, NGFR, TNFSF10, PRKAR2A, MAPK11, INS, HSD17B8, CASP8, DUSP7, PTPRC, JUND,
RPS6KB1, RET, RPS6KA2, TTC27, PRKCD, RAB2A, SNRNP27, EEF2K, ATP1A1, PLA2G1B, MEF2A, TBX3, JUN, MYLK, METTL2B, TEK, FAS, BCL2, DCP1A, HDAC4, AURKA, PLA2G2F, TP53BP1, TRAP1, JAK3,
PTPN6, CIITA, MAPK7, CCND1, TOP2B, PTPDC1, TPM2, PTPN5, PTPN7, SREBF1, PTPRJ, DUS2, GALE, SORBS3, PTPRE, EPOR, PTPRK, USO1, BTBD10, FZR1, PCF11, VDR, LAMTOR3, TP53, HSF1,
PLD2, BRCA1, GAB1, DYNC1I2, PLA2G5, UBA1, WDR43, STAT5A, NRAS, CREM, HIF1A, BMI1, DUSP22, TTC9C, UBR5, FOXP2, PTPRR, EGFR, CPXM1, LCK, USP21, UBL4A, NUP153, ARRB2, PLA2G4A,
UBTF, ATOH1, AKR1C1, GMFB, KIRREL2, TAF6, RPS6KA3, PRKACB, SNCA, ATF1, RPS6KA6, RXRA, IP6K3, PTPRO, DUSP6, GRK2, MKNK1, RXRG, UBE2V1, CEBPB, NEDD4L, PPP2CA, GEMIN5, BLVRA, IQGAP1,
STAT1, SMAD2, RB1, APP, MAGEA11, STAB2, BUB1, CAMK2B, FERMT2, GATA4, GSE1, RYK, PPP1CA, CREBBP, RALGDS, TGIF1, PLA2G12A, MAPT, L3MBTL3, RCAN1, TRPS1, HTT, PRKY, SQSTM1, GATA1,
PDGFRL, PIK3CA, HNF4A, TH, HSPB1, MCM2, FKBP2, PRDX3, TIAL1, SYN1, BRAF, HEXIM1, CREB1, TTYH3, NFKBIA, THAP12, BAZ1B, CSTF2T, CASP3, BAG6, GAB2, PTPRB, CAMK2A, VPS52, SCRIB,
SYK, SMS, PXN, HSPB8, PNKD, RIPK2, LYN, IRS1, PKM, INSR, RCSD1, CCDC6, FPR1, CSF2, PTGS2, NEDD4, MTMR12, PFN1, KHDRBS2, SPIB, MAP2K3, NTRK3, MYOG, TCF3, GJA1,
STMN2, MAPK1, DUS4L, CELF1, JAK1, RNF114, RBM4, VTA1, NUDT21, CASP9, EEF2, PTPRG, DCC, CAV1, SRPK2, HDAC6, AXIN1, HSCB, ARHGEF7, GPS2, ATF2, DUSP9, RAB4A, MAPK14, ETS1,
BECN1, CRP, IGF1R, PLAT, TULP3, GH1, FCGR2B, ESR2, NTMT1, PML, LNX1, MAPK3, NTRK1, EZH2, SP1, ID2, PIK3R1, SNCG, HSF4, UXS1, TSC2, CDC25C, CHEK2, TAL2, DUSP5,
HTRA2, PARP1, IGHM, SREBF2, ATP5F1B, COPS6, ZNF7, ELK4, GTF2I, AMOT, CDK2, CPLX4, ZDHHC11, MAPK8, APOL2, MYC, SRC, ITGAV, RPTOR, DUSP10, MAP3K3, DCUN1D1, STMN1, PRKX, EGF,
DUS3L, VDAC1, ETV1, LGALS3, LRPAP1, ELK1, ATF7IP, ITGB3, PRKACG, AVPR2, SUMO3, ILKAP, PTGDR, ZNF219, ARRB1, CDC42, PRKCZ, PRKCE, MAP3K14, STAR, ESR1, FBXW7, PLA2G12B, NMD3, ASNS,
RAF1, KSR2, BCL2L11, PLA2G3, MAP3K1, SYNE2, PHF3, SYMPK, HMMR, STAT3, RBM26, PHC2, TGFB1, TAL1, MAP2K2, DHPS, CDH1, NAB2, PLA2G2A
